Organism: Candida albicans SC5314
Source: Candida Genome Database phenotype annotations

Genes whose perturbation gives this phenotype (1):
- ALK8 (Alk8p): null, homozygous diploid, classical genetics PMID:11536334

Phenotype: utilization of carbon source: decreased (alkanes)
Parent terms: is a utilization of carbon source: decreased
